Gene set: CCDC14
Species: Homo sapiens
Database: Harmonizome dataset Pathway Commons Protein-Protein Interactions
Description: coiled-coil domain containing 14.  (NCBI Entrez Gene Database, 64770)
Link: http://www.ncbi.nlm.nih.gov/gene/64770
Set type: interacting protein
Association: protein-protein associations from low-throughput or high-throughput protein-protein interaction data
Measurement: association by data aggregation

Genes (14):
APP CALM1 CEP63 ELAVL1 KDM1A KRT17 KRT4 MAGEA11 MAPK14 PLAC9 RNF31 UBC UBQLN4 UCHL1
